Organism: Homo sapiens
Source: ChEA3 tissue library, muscle
Content: genes co-expressed with the factor in samples of this tissue

Co-expressed genes (300):
TCEA2 ZNF446 PTOV1 FKBP8 ZNF444 TMEM129 C8orf82 ENKD1 DEAF1 TMEM259 ZNF653 MED16 ABHD8 UBE2J2 ARMC7 NTHL1 NELFB FZR1 PPP2R1A PCSK4 XRCC1 RBM42 DALRD3 MVB12A CXXC1
PIGQ CCDC102A CEP131 RHOT2 NR2F6 ZNF219 FBXL15 TEX264 LRRC14 ANTKMT ABHD17A APBB1 SMIM1 LRRC45 INPP5E CTB-50L17.10 GPX4 TSC22D4 HSPBP1 DCTN2 GLI4 HMG20B TARBP2 LHPP PPP6R1
RANBP3 SLC26A11 MEN1 SIX5 TOR2A USP20 TPRN EGLN2 BTBD2 NME3 TMEM240 SSBP4 SPATC1L BRAT1 POLR2E NT5C NOC4L ZNF580 GPS1 ADCK5 CDIPT GALK1 COQ8B NAPRT LRRC75B
SAMD1 COPE TAB1 GPR108 ZFTRAF1 SCAND1 RAB11B OCEL1 XAB2 PYGO2 B4GAT1 ATP6V0C MTCH1 VPS9D1 SH3GLB2 TM7SF2 TBX2 CCS NAA80 AKAP8L CABLES2 RHBDD3 PPP1R35 HACL2 AAMP
OXLD1 MROH6 TRMT2A ATG4B TRPC4AP MZT2B SCYL1 UBE2M RFNG AAAS BSG ZNF282 FAM3A H1-10 PCYT2 OGFR PAF1 WDR18 KMT5C CSNK1G2 TYSND1 AMDHD2 SAMD10 BAD COASY
MRPL28 ZNF837 DVL2 GPSM1 HAGHL ZSCAN18 ZDHHC12 TRABD ZBTB22 SCAP LRCH4 DNAL4 DPP7 PCED1A TUBG2 LEMD2 LDB1 TAF6 SOX12 PTDSS2 WDR24 E4F1 VPS37D FLYWCH2 GMEB2
BLOC1S4 TMEM51 NFKBIL1 TRAPPC1 TBL3 GET3 RING1 ZDHHC1 FLOT2 TMEM161A EHMT2 CTDSP1 GIT1 ZNF777 ENTREP3 OTUD5 CPSF1 RBCK1 MOSPD3 RHBDD2 RNF167 TSEN34 GPR137 SYNGR1 SPPL2B
FAAP100 CNOT3 PEX14 RBM10 LYPLA2 MED29 ZFPL1 TPGS1 ZNF513 CCDC61 B3GALT4 WBP2 TMUB1 CLCN7 CTU1 PHF1 RFXANK PRKRIP1 PRDX5 SUFU MLF2 GNB2 NUBP2 RTL8C SPATA20
SAC3D1 INO80B TELO2 PEX11G ZNF428 ZC3H3 SCAF1 THAP8 VPS16 ADPRS RHBDL1 KIFC2 TMEM147 CHMP1A TP53I13 DGCR2 C11orf68 PGAP6 AUP1 RALY ZNF384 CALM3 AGPAT1 TIGD5 PRCC
UBA1 LZTS2 FARSA FAAP20 SHARPIN ESS2 PKN1 SLC26A6 OPRL1 PNMA8B TTLL1 CFAP410 RAVER1 TMEM115 ZNF692 CCDC124 RPUSD1 PUSL1 PGLS IRF2BPL FAM234A OTUB1 DHRS13 EPOR TMEM39B
IFT140 LRRC23 MLST8 FBXL14 RAB40C KIAA2013 SLC25A39 CIZ1 UPF1 TUT1 SSH3 SLC33A2 SCRN2 ACAP3 TMEM175 CHST10 ATN1 CHERP UBE2I METTL26 CDIP1 DNAJC4 GRINA PIAS4 RAB24
CCDC106 MTA1 AJM1 GIPC1 STK32C ORAI3 PIK3R2 ST6GALNAC4 ZNF581 IRX2-DT FDXR EID2 CPLANE2 MUS81 TBC1D10B B3GALT6 AXIN1 NCKIPSD ZMIZ2 STARD3 MGAT4B CRTC1 TPRA1 UBALD1 ACBD4

Transcription factor: ZNF775 (zinc finger protein 775)
